# heme export

Organism: Gallus gallus
Source: Gene Ontology annotations
Aspect: biological process
Evidence codes: IBA biological aspect of ancestor; IEA electronic annotation

The directed movement of heme out of a cell or organelle.

Genes annotated directly (2):
- FLVCR2 (feline leukemia virus subgroup C cellular receptor family member 2): involved in, IBA
- TATDN3 (TatD DNase domain containing 3): involved in, IBA; IEA

Identifier: GO:0097037
Parent terms: is a heme transport
